microRNA set: negative regulation of vascular associated smooth muscle cell differentiation (GO:1905064)
Species: Mus musculus
Database: miEAA, GO Annotations indirect mature

microRNAs (35):
mmu-miR-669f-3p, mmu-miR-294-3p, mmu-miR-31-5p, mmu-miR-466i-5p, mmu-miR-467f, mmu-miR-30d-5p, mmu-miR-30e-5p, mmu-miR-466d-5p, mmu-miR-466l-5p, mmu-miR-302b-3p, mmu-miR-292a-5p, mmu-miR-340-5p, mmu-miR-541-5p, mmu-miR-329-3p, mmu-miR-30b-5p, mmu-miR-291a-3p, mmu-miR-105, mmu-miR-302d-3p, mmu-miR-466o-3p, mmu-miR-21a-5p, mmu-miR-362-3p, mmu-miR-290a-5p, mmu-miR-466m-3p, mmu-miR-384-5p, mmu-miR-302a-3p,
mmu-miR-15a-5p, mmu-miR-466i-3p, mmu-miR-30c-5p, mmu-miR-295-3p, mmu-miR-466k, mmu-miR-150-5p, mmu-miR-301b-3p, mmu-miR-466q, mmu-miR-30a-5p, mmu-miR-466f-3p
